Cryptochrome circadian clock 1 (CRY1)
Therapeutic Target Database, preclinical target

Gene: CRY1
Synonyms: PHLL1; Cryptochrome-1
Function: The circadian clock, an internal time-keeping system, regulates various physiological processes through the generation of approximately 24 hour circadian rhythms in gene expression, which are translated into rhythms in metabolism and behavior. It is derived from the Latin roots 'circa' (about) and 'diem' (day) and acts as an important regulator of a wide array of physiological functions including metabolism, sleep, body temperature, blood pressure, endocrine, immune, cardiovascular, and renal function. Consists of two major components: the central clock, residing in the suprachiasmatic nucleus (SCN) of the brain, and the peripheral clocks that are present in nearly every tissue and organ system. Both the central and peripheral clocks can be reset by environmental cues, also known as Zeitgebers (German for 'timegivers'). The predominant Zeitgeber for the central clock is light, which is sensed by retina and signals directly to the SCN. The central clock entrains the peripheral clocks through neuronal and hormonal signals, body temperature and feeding-related cues, aligning all clocks with the external light/dark cycle. Circadian rhythms allow an organism to achieve temporal homeostasis with its environment at the molecular level by regulating gene expression to create a peak of protein expression once every 24 hours to control when a particular physiological process is most active with respect to the solar day. Transcription and translation of core clock components (CLOCK, NPAS2, ARNTL/BMAL1, ARNTL2/BMAL2, PER1, PER2, PER3, CRY1 and CRY2) plays a critical role in rhythm generation, whereas delays imposed by post-translational modifications (PTMs) are important for determining the period (tau) of the rhythms (tau refers to the period of a rhythm and is the length, in time, of one complete cycle). A diurnal rhythm is synchronized with the day/night cycle, while the ultradian and infradian rhythms have a period shorter and longer than 24 hours, respectively. Disruptions in the circadian rhythms contribute to the pathology of cardiovascular diseases, cancer, metabolic syndromes and aging. A transcription/translation feedback loop (TTFL) forms the core of the molecular circadian clock mechanism. Transcription factors, CLOCK or NPAS2 and ARNTL/BMAL1 or ARNTL2/BMAL2, form the positive limb of the feedback loop, act in the form of a heterodimer and activate the transcription of core clock genes and clock-controlled genes (involved in key metabolic processes), harboring E-box elements (5'-CACGTG-3') within their promoters. The core clock genes: PER1/2/3 and CRY1/2 which are transcriptional repressors form the negative limb of the feedback loop and interact with the CLOCK|NPAS2-ARNTL/BMAL1|ARNTL2/BMAL2 heterodimer inhibiting its activity and thereby negatively regulating their own expression. This heterodimer also activates nuclear receptors NR1D1/2 and RORA/B/G, which form a second feedback loop and which activate and repress ARNTL/BMAL1 transcription, respectively. CRY1 and CRY2 have redundant functions but also differential and selective contributions at least in defining the pace of the SCN circadian clock and its circadian transcriptional outputs. More potent transcriptional repressor in cerebellum and liver than CRY2, though more effective in lengthening the period of the SCN oscillator. On its side, CRY2 seems to play a critical role in tuning SCN circadian period by opposing the action of CRY1. With CRY2, is dispensable for circadian rhythm generation but necessary for the development of intercellular networks for rhythm synchrony. Capable of translocating circadian clock core proteins such as PER proteins to the nucleus. Interacts with CLOCK-ARNTL/BMAL1 independently of PER proteins and is found at CLOCK-ARNTL/BMAL1-bound sites, suggesting that CRY may act as a molecular gatekeeper to maintain CLOCK-ARNTL/BMAL1 in a poised and repressed state until the proper time for transcriptional activation. Represses the CLOCK-ARNTL/BMAL1 induced transcription of BHLHE40/DEC1. Represses the CLOCK-ARNTL/BMAL1 induced transcription of ATF4, MTA1, KLF10 and NAMPT. May repress circadian target genes expression in collaboration with HDAC1 and HDAC2 through histone deacetylation. Mediates the clock-control activation of ATR and modulates ATR-mediated DNA damage checkpoint. In liver, mediates circadian regulation of cAMP signaling and gluconeogenesis by binding to membrane-coupled G proteins and blocking glucagon-mediated increases in intracellular cAMP concentrations and CREB1 phosphorylation. Inhibits hepatic gluconeogenesis by decreasing nuclear FOXO1 levels that downregulates gluconeogenic gene expression. Besides its role in the maintenance of the circadian clock, is also involved in the regulation of other processes. Represses glucocorticoid receptor NR3C1/GR-induced transcriptional activity by binding to glucocorticoid response elements (GREs). Plays a key role in glucose and lipid metabolism modulation, in part, through the transcriptional regulation of genes involved in these pathways, such as LEP or ACSL4. Represses PPARD and its target genes in the skeletal muscle and limits exercise capacity. Plays an essential role in the generation of circadian rhythms in the retina. Represses the transcriptional activity of NR1I2. Transcriptional repressor which forms a core component of the circadian clock.

Drugs by highest clinical status
Preclinical: 2-Ethoxypropanoic acid; KL001; SHP656; TH301
Investigative: KL044 (modulator)
